GO term: positive regulation of MHC class I biosynthetic process
Species: Macaca mulatta
Database: Gene Ontology annotations
Description: Any process that activates or increases the frequency, rate or extent of the chemical reactions and pathways resulting in the formation of MHC class I.
Identifier: GO:0045345
Synonyms: positive regulation of major histocompatibility complex class I biosynthesis; positive regulation of major histocompatibility complex class I biosynthetic process; positive regulation of MHC class I anabolism; positive regulation of MHC class I biosynthesis; positive regulation of MHC class I formation; positive regulation of MHC class I synthesis
Parent terms: is a positive regulation of macromolecule biosynthetic process; is a regulation of MHC class I biosynthetic process
Regulates: positively regulates MHC class I biosynthetic process
Aspect: biological process
Evidence codes: IBA biological aspect of ancestor; IEA electronic annotation

Genes annotated directly (4):
- CIITA (class II major histocompatibility complex transactivator): involved in, IBA
- IFNL1 (interferon lambda 1): involved in, IEA
- NLRC5 (NLR family CARD domain containing 5): involved in, IEA
- NLRP12 (NLR family pyrin domain containing 12): involved in, IBA
